# PMC9008739-fonc-12-717926.nxml--RIPK3 RIPK3

Organism: Homo sapiens
Source: Enrichr library Rummagene kinases
Set type: gene sets mined from supplementary tables of open-access papers
Resource: https://rummagene.com/

Genes (18):
AIM2 BRCC3 CD274 GZMB GZMH HMOX1 HSPA12A KCNK6 MALT1 NLRP2 NLRP7 PYCARD REL SDHB STAT3 TNFRSF4 TOMM20 TXNIP

Study: PMC9008739
